ZNF705D (zinc finger protein 705D)
Homo sapiens, ChEA3 tissue library, fibroblast

Content: genes co-expressed with the factor in samples of this tissue

Co-expressed genes (300):
LMX1A, FCGR3B, PGLYRP2, BOD1L2, AC140725.8, DMRTB1, HDC, GOLGA2P6, AKR1C8, AF165138.7, SLC29A4P1, AC115115.4, DUTP4, RP11-558F24.2, IGKV3OR22-2, AC110754.3, RP11-51E20.1, CENPUP2, OR4K5, CBX1P5, IRGC, RP5-964H19.2, CST8, MEP1AP4, RPL23AP22,
KLF8P1, RPL6P21, RP11-69H7.2, KYNUP3, SLC25A5P9, EPO, ABHD17AP6, SBK3, ICOS, PGAM1P11, RP11-527L4.9, PAX2, MPO, SFTPC, TECTB, RP11-959F10.5, RTEL1P1, LCE1B, PRR9, VWA5B2, AC006987.6, SPRR2E, ADAM20P1, FAM197Y9, RP1-131F15.2,
GPT, RP11-5A19.5, ENTPD8, AC092638.2, RP1, RPL37AP1, RPL29P2, CHRNA4, RPS6P21, GFRA3, RP11-638L3.4, CACNG3, NUTM2G, RP11-766F14.2, XIRP2, ACTG1P16, IL10RA, GOLGA8S, AC013470.8, TMEM238, KLF15, SHISA6, MTND5P28, ERLIN2, CRB1,
AICDA, CDK4P1, SPINK13, NPM2, GAN, CARMIL3, OR7E148P, ANKRD20A7P, GAD2, SSX5, MNX1, MST1L, RP5-928E24.4, RP11-329N22.2, KLHDC7B, SLC12A5, UCN3, CDHR2, FAM135B, FAM181B, GDF7, NRBF2P4, CYP4A11, LMOD2, ZNF688,
PSD4, MAFA, SRRM3, PRR29, RBMY2FP, KCNK10, LRRC63, CLDN3, IFNL3P1, NTNG2, ADCYAP1R1, TTLL9, TSPAN32, WSCD2, FOXI2, CYP3A4, C17orf107, FAM110D, TMEM163, RP11-350E12.5, TBR1, ZSWIM5, EMCN, AC004019.10, RIPPLY3,
ASGR1, ADPRHL1, USH1C, NDE1P2, OR8B5P, STAR, IPO8P1, PPIAP19, ERBB4, ARK2C, RBBP8P1, IRF4, LCNL1, APOA2, RPS26P47, MIR9-1HG, RASA4B, FOXB1, TG, ADAMTS18, KLRK1, SHISA9, CD180, KRTAP4-16, RP1-296G17.3,
SLITRK3, SH2B2, MAS1, NOVA1, ADRB1, RND1, ATP8A2, PPP2R2C, CICP27, RP11-12A20.7, TRMT9B, MOBP, JAKMIP2, CCDC170, CSPG5, CTD-3214H19.4, CTD-2062F14.2, SLITRK2, KNG1, ATP2B2, SLC38A3, CFHR3, LILRA5, AFF2, ICA1,
ZNF285, ANKRD34A, GRIA4, TMPRSS11B, TFCP2L1, MSX1, ABC7-42418200C9.1, DGAT2, AP1S3, CCDC78, PROSER3, NDRG2, NPFFR1, PCK1, PCBD2, ACKR2, AFMID, RAB3C, CSRP3, ANO5, DCDC2, SLC5A5, CLEC17A, TCEANC, AGBL2,
KB-1980E6.2, RBP7, TMEM41A, HMCN2, SCLY, FAR2P1, ONECUT2, RUNDC3B, SPMIP5, CH507-42P11.1, SERPINE3, AC079753.4, POM121L9P, ETV3, CDH4, DNAJB5P1, AC002429.5, PPIAL4G, TLCD2, HOXD1, BCRP2, ABCC13, SKIDA1, CNKSR1, FAM180B,
RP11-252A24.2, GJA1P1, CCDC192, OPRK1, CTU1, UBE3D, PROCA1, AC074141.3, DOK2, DLG2, WBP11P1, SENP2, FAM174B, HNF1B, HS3ST3B1, RP11-350G24.2, ALG14, GARNL3, ITGAX, PCYT1B, ALK, AC007040.11, DAPK2, PPP1R9A, AC083899.1,
AC008686.1, PAX6, SACK1H, FUT2, TEDDM1, FIS1, ADCY5, SLC6A20, SLC16A10, ABCD2, CES3, SYT12, HS3ST4, PPIE, IPO5P1, CNGA1, SHC1P2, AC069368.3, CRX, KRT6C, PEAK3, GSTO2, KDM3B, TNIP3, SYK,
RP11-503N18.5, RP11-333E13.4, PAK5, CORIN, KCNJ16, NOVA2, C6orf132, AC004386.4, SLC25A48, TESPA1, TEX2, TNFRSF11A, LGI1, CEACAM5, CELF5, HERC2P3, BEGAIN, ZNF284, ALOX12P2, DCHS2, BCL10, NOL4, MPZL3, ARMC2, RETREG1
